lissencephaly 3
Homo sapiens, Alliance of Genome Resources disease annotations

A lissencephaly characterized by brain malformations, microcephaly, developmental delay and epilepsy that has material basis in heterozygous mutation in the TUBA1A gene on chromosome 12q13.12.

Identifier: DOID:0112232
Synonyms: LIS3; LISSENCEPHALY DUE TO TUBA1A MUTATION; LISSENCEPHALY TYPE 3; TUBA1A-ASSOCIATED TUBULINOPATHY; TUBA1A-RELATED CONDITION; TUBULINOPATHY-ASSOCIATED DYSGYRIA
Parent terms: is a lissencephaly; is a autosomal dominant disease; is a intellectual disability; is a microcephaly
Evidence codes: IAGP association of genotype and phenotype; IEA electronic annotation

Associated genes (9):
- TUBA1A (tubulin alpha 1a): implicated, IAGP; IAGP PMID:18954413 | implicated via orthology, IEA based on TUB1 (Sce)
- TUBA8 (tubulin alpha 8): implicated via orthology, IEA based on TUB1 (Sce)
- TUBA3C (tubulin alpha 3c): implicated via orthology, IEA based on TUB1 (Sce)
- TUBA4A (tubulin alpha 4a): implicated via orthology, IEA based on TUB1 (Sce)
- TUBAL3 (tubulin alpha like 3): implicated via orthology, IEA based on TUB1 (Sce)
- TUBA1C (tubulin alpha 1c): implicated via orthology, IEA based on TUB1 (Sce)
- TUBA3D (tubulin alpha 3d): implicated via orthology, IEA based on TUB1 (Sce)
- TUBA1B (tubulin alpha 1b): implicated via orthology, IEA based on TUB1 (Sce)
- TUBA3E (tubulin alpha 3e): implicated via orthology, IEA based on TUB1 (Sce)
